high-density lipoprotein particle assembly
Homo sapiens, Harmonizome dataset GO Biological Process Annotations 2023

The aggregation and arrangement of proteins and lipids to form a high-density lipoprotein particle. (Gene Ontology, GO_0034380)

Link: http://amigo.geneontology.org/amigo/term/GO_0034380
Set type: biological process
Association: gene-biological process associations from curated gene annotations
Measurement: association by literature curation

Genes (10):
ABCA1, ABCA7, APOA1, APOA2, APOE, APOM, PRKACA, PRKACB, PRKACG, ZDHHC8
